# Granulosa cell, Ovary, Granulosa cell tumor

Organism: Homo sapiens
Source: CellMarker 2.0
Tissue: Ovary
Condition: Granulosa cell tumor

Marker genes (1):
- FOXL2 (forkhead box L2): experiment (PMID 32814714)

Cell Ontology: CL:0000501
Papers: Ovarian granulosa cell tumor characterization identifies FOXL2 as an immunotherapeutic target. JCI insight 2020 (PMID 32814714)
